Organism: Mus musculus
Source: Gene Ontology annotations
Aspect: biological process
Evidence codes: ISO sequence orthology

Genes annotated directly (3):
- Runx1 (runt related transcription factor 1): involved in, ISO
- Retn (resistin): involved in, ISO
- Mfn2 (mitofusin 2): involved in, ISO

GO term: positive regulation of progesterone secretion
Any process that activates or increases the frequency, rate or extent of progesterone secretion.
Identifier: GO:2000872
Parent terms: is a positive regulation of female gonad development; is a positive regulation of steroid hormone secretion; is a regulation of progesterone secretion
Regulates: positively regulates progesterone secretion
